# Endopiriform nucleus, ventral part

Organism: Mus musculus (genes given as human orthologs)
Source: Harmonizome dataset Allen Brain Atlas Adult Mouse Brain Tissue Gene Expression Profiles
Set type: tissue
Association: gene-tissue associations by differential expression of gene across tissues
Measurement: gene expression by in situ hybridization

High expression (419):
CRACR2A, SLC22A24, SLC17A4, TAS2R42, ACTG1, COX7A2, OCRL, TARM1, QTRT1, CCDC148, SLC1A1, B4GALNT3, ATP6V1A, ZNF395, UBE2Q1, C12orf71, HSBP1, ZNF777, BCL2L2, CDC37, GINS3, POLD4, HIPK4, PAWR, FUT2,
MIS12, TBX20, CCDC54, FBF1, ZNF446, ERP27, UBIAD1, LRRN4CL, TFDP1, FAT1, L2HGDH, CRTC2, UGT2B10, BRD7, GARIN5A, PFKL, ACP3, PCSK9, A1CF, ZNF706, PRPH, GALK2, USP46, RPUSD1, SLC75A1,
F7, TMEM138, RNASE6, SLC39A11, LDAF1, GLOD4, EPB42, ROR1, PIF1, CSRNP2, CPXCR1, XPOT, NTRK3, EIF4EBP2, NEURL1B, JAZF1, MDP1, DMC1, CCDC39, ARHGEF28, G6PC2, MORC2, ZNF316, AMBRA1, CSTPP1,
PRPF39, VSTM2B, CABLES1, MBD1, PRR23A, MEI1, TMEM247, ACSS3, STKLD1, FBXL6, SPRTN, DIO3, UCMA, APH1A, VTI1B, SAMD4B, ZC3H18, EFL1, CLIC5, C5orf52, TAFA2, PRKCI, NIFK, RMND1, TNR,
ACVR2A, HGF, MATR3, FBXO22, KRAS, TSC22D2, PTX3, SORCS2, NMT2, DDX54, BMP4, FSTL3, TRIM45, HOOK1, CFAP276, FBXO6, TCEAL5, ASTN1, EEF1E1, TEX10, EBNA1BP2, AP5M1, DNAJA1, RAB43, CLK2,
ISCA1, PRELID2, CELSR2, USP1, SLC68A1, SLC9A4, VPS28, TBC1D13, SLC10A7, ACMSD, HOXD4, CYP8B1, MBLAC2, ODAD3, PCIF1, RAB5A, TAX1BP1, MICAL1, MBTD1, LACTB, NKAIN2, RNF2, OPN1SW, ULK4, MCM2,
ZDHHC5, TAF1A, SIGLEC10, METRNL, BNIP1, CBL, HSH2D, MTERF4, CENPT, ADAMTS8, SLC30A3, PIBF1, ANKRD2, KLHL26, LRRIQ1, SLC35A4, RUNX3, PEX5, TXNDC15, ATAD2B, KCNG1, LOC100130301, SPPL3, OTOF, TAS2R41,
TNNI3K, COMMD10, TMEM236, PSMB5, SLC35D2, ASXL3, HNRNPUL2, CBY3, MZB1, ABCB4, ATOH8, ZNF366, SUGCT, HOXB3, MIOS, ARL6IP5, PCK2, PECR, BKGD, CD19, KICS2, FGF2, XPO7, ST14, CCKBR,
NPBWR1, SLITRK5, RTP4, TNNT3, ZCCHC3, ARHGEF5, TRPV6, CDC6, FSD2, CLEC1B, FETUB, HDAC1, TAS2R14, ELK1, IRF2BP1, GABRA2, APOM, SSBP2, WARS2, PRKAR2B, BOP1, INTS13, EFHD2, BTF3L4, PTH2R,
FANCG, SHPK, ACKR4, KLHL41, LSM12, DKKL1, DNAJC10, NXNL1, WDR13, MRPS33, SCN11A, CFAP36, BRPF3, POC1A, PYY, SNRNP27, FBXL21P, HSD3B2, MXD4, CDKN2A, MYH3, SIRPA, UEVLD, ZNF280B, GOLGA7,
FGD2, EPHA5, COX6B2, ENTPD6, FFAR2, USP10, GNB1, TFPT, BDKRB2, CDKN2AIP, SKAP2, RILPL2, SLC25A51, CASP3, RNF138, STK38, SLC52A2, EPHA3, JMJD4, ACTL6B, RSPO4, MAPK8, RYBP, GMEB1, TRIM60,
NECAB1, FGR, TBL1XR1, BMP1, LRRC73, MSRB1, ASGR1, PEAK1, SNX12, ZKSCAN8, N4BP2L2, FBXO45, HSPA1L, NOC2L, ZNF148, TFEC, NEGR1, BNC1, EXOC7, EXOC3L1, ACP7, FAM241B, SMPD4, WT1, EPS8L1,
PRX, HCAR1, WRAP53, NABP2, TBC1D19, BET1L, KRT23, ZNF474, AP1S1, DR1, SLC25A22, PTPRG, CD68, MYOF, PTGES3L, SERP2, SMAGP, AGXT, UVRAG, MARCHF9, TSPEAR, GPM6A, DCAF7, TAS1R2, SYCE3,
LANCL2, MCEE, NUDT14, UMODL1, PODNL1, ERLEC1, MAPK7, PLA2G5, PLXND1, WTIP, DENND4A, RSRC1, CARM1, C12orf42, MDC1, FKBP14, CCHCR1, SMO, FLNC, KIF23, DPP10, ENDOV, ELP4, KCTD14, SMARCD3,
GPS2, NSG2, ILF2, HOOK2, PLAUR, MYOG, KCNMB3, DHDH, WDR45B, ZNF697, C6orf141, MED10, NSUN5, AQR, CPLX4, NANOS2, LHFPL1, MTARC2, CLRN1, MARCHF6, SPG11, TFAP2B, PRR15, SORBS2, SPC24,
EDA2R, TUT7, URB1, ZBTB10, NFATC4, HNMT, LMO7, LRFN4, APOB, FOXN2, AMZ1, MRPL44, ARMC8, CNOT7, TBC1D12, LARS1, ATP2B4, ZBTB2, BRD3, KCNV1, HSD17B14, LSM14B, GRPR, GSTK1, RCCD1,
OTOR, FGB, RBM15B, CLDN9, IRX6, ARV1, SLC25A44, COMMD4, MAMSTR, KDELR1, FKBP8, ASCL2, TP53I11, BACC1, GPR143, MNX1, LPAR3, NKAP, CIMIP6

Low expression (555):
OR10Q1, SCGN, RBM27, OR3A3, ENPEP, PPIE, PRPSAP2, AP5B1, CYB5D1, KCNE3, CDC26, TM9SF4, TSPAN8, C6orf120, TMEM185B, FAM90A1, TTF2, MAEL, RTTN, CD151, AGTRAP, HSPG2, ZAN, TNFSF13B, SCRN2,
KRTDAP, PHETA2, ZNF251, PARP10, FANCC, SPIC, CD3G, ZKSCAN5, SMC6, DNAJC5B, TST, BICRA, MRO, ZNF567, HYAL4, ONECUT1, CFH, MRPS11, FAM163A, LVRN, ABHD10, IL5RA, PROM2, TPCN2, NR1H2,
CETN1, FREM2, MICALL2, ALDH9A1, LRRC3C, CYP2R1, HAT1, PAPOLB, CIB1, RANBP6, PTGFR, MAGEA10, PIP4P2, RPS17, LPO, RACK1, SMARCD2, MCCC1, OR51S1, STK33, OR4E2, VANGL1, EPYC, PHOSPHO2, HUS1,
MTUS2, KYAT1, C1orf50, FAN1, SYT15, IL1R2, KNTC1, PDE6B, REG1B, STK36, ACADL, JAM2, RUNDC3B, EMC10, PSENEN, TRIM68, OXA1L, KCNH8, SIAH1, CENPO, FGF8, SLC22A25, RASSF8, AICDA, ADAT2,
MAP2K7, CASP9, SHROOM4, CCT8L2, SLC39A13, ATP7A, SALL4, GULP1, HCN4, KCNE4, C8orf58, PHF5A, LRAT, HEPACAM2, DNMT3B, PSMG3, NDUFA1, STPG4, C2, TYMP, MYF5, PRSS41, BSND, ZSCAN5B, MS4A7,
CCND3, CTIF, NEURL2, UFSP2, AIG1, SCNM1, TMEM232, TSTD2, KRT81, OR51E1, HADH, RENBP, DISP1, NHERF1, HADHB, MYH13, CLDN22, FABP12, TAF9B, ANXA5, LY6G6D, MUL1, MUM1, TMBIM4, VSIG10,
PDP2, UBE2T, MB21D2, ICE2, CACNA1S, UBE2U, SLC9A8, MYO1A, MROH7, NTN4, DTWD2, ATP2C1, LRP2, SORBS3, MAP3K14, MRPL57, PRDX1, PAQR8, IFNB1, AZIN2, DDX17, NIPSNAP2, P2RY1, RBM48, ANXA4,
SERPINB7, P2RX5, STAMBPL1, ENKUR, NDUFC1, KCNJ8, GATA2, CLDN7, CMTM8, TAS2R13, TLN1, MXRA8, AWAT2, RPS15A, SLC20A2, LCP2, TPRA1, ERAS, NSD2, KASH5, PRDM11, RC3H1, SLC25A17, KIF13A, PKN3,
SYTL3, PLA2G2D, AKAP12, MORF4L1, GSR, CAPRIN2, SLC23A2, TVP23A, UBXN2A, ITGB3BP, BCL6B, HYKK, PTGDR2, AGBL1, ACRV1, GRK4, PSMF1, CST8, SNX19, COASY, VWA5A, CHCHD3, SLC23A3, MGP, SMC1A,
KCNQ1, CARNS1, KRTCAP3, ICMT, LRRC10B, NR2E3, CCR4, GNB3, STRA13, HTR2B, DRAXIN, UROD, CLEC10A, PNMA3, ARHGAP12, COL13A1, LCTL, KLRG2, SPTSSB, MKRN3, CDH19, CDT1, GJB6, SREBF1, PHF2,
UAP1, LZTFL1, KLK6, SAT1, SFR1, RNF8, COLEC11, INTS4, COXFA4L2, OR13A1, EPPIN-WFDC6, ODF4, HORMAD1, CRYBA2, CES4A, GPSM1, EMC8, PAPPA2, PSMB2, TENT5D, CTNNAL1, ITFG2, FERMT3, SLC5A9, NFATC1,
CDKN1B, PIR, ITGB1, CRYGN, PHLDB2, SMC4, IAH1, MKKS, SLC38A2, DNAJC5G, RP1, ZNF827, S100A3, MXD3, TSACC, MEX3C, UPK3B, HAUS1, C9orf152, ING1, ABCC2, SUFU, MAF1, SPICE1, PUDP,
CCDC28B, SYT8, MAGEB1, NDUFAB1, CHD7, DENND6A, TTC38, IL4I1, GLRA4, GOLPH3, PPP4C, PHACTR4, IL40, GOLGB1, TCF7L1, LINGO4, FBXO36, ZBTB7A, CARMIL2, KLF7, OR2AG1, CAPN2, TAOK2, SNRPD1, CPEB2,
RAB20, MAVS, DENND5B, SCAMP1, DLX5, TMX3, LOC101928991, RIC8A, TEDC1, SFXN5, PLEKHG1, SCARA5, HHAT, PLA1A, COX7B, CDC42BPG, LMNA, WNT6, SMARCA5, MSANTD3, MSS51, GEMIN7, GNGT1, TMEM89, ARHGEF10L,
UBASH3A, TMEM250, UBA3, SGO2, CCDC184, TSC22D3, HIVEP1, ALDH1A2, CLDN4, TEAD1, ANKRD55, LRRC8C, FSIP2, HEMK1, SPZ1, NBAS, ITPKB, SELENBP1, REG3A, PLD5, FCAMR, PAK4, DIPK2A, ZNF579, HOXA10,
ZC2HC1C, KBTBD3, FKBP9, NT5C3A, LSM6, GLUL, GBP2, ERMARD, DENND4C, CYP27A1, ANXA1, PPP1R14D, ITGAX, CD14, KRT71, YIPF1, PIM3, PALS2, PIGX, TAF15, WNT8B, FCHO2, RASIP1, PPP2R1A, GRM6,
WBP2NL, S100A1, DYNLT1, SLU7, RBL2, TTC1, TLL1, TMF1, SLC25A46, EIF5B, MRPL4, OR52L1, NEDD1, PCDHB8, TBK1, CREBL2, CKMT2, NUS1, ANGPTL6, PPTC7, MEP1B, PSIP1, CTDSP1, LBX1, STON2,
KCNMB2, DHDDS, CARMIL1, PRCC, BLOC1S3, MRPS15, DSCC1, METRN, SESTD1, TRIM31, ACSF3, LGI3, MIEF2, MAPK15, CEP162, RTL8C, ANKAR, RBBP5, RGS9BP, TXNRD1, ARHGEF1, ZNF276, ARL14EP, IGHMBP2, CD63,
SLC25A41, RAD9A, SOD3, CD55, TMEM61, DNASE2, CITED1, SLC11A2, TMEM127, GLRA1, SOS2, RPTOR, PPY, KRT6B, BLVRB, TSN, MIDEAS, WFDC5, TTC4, BEAN1, GRHPR, NTAQ1, ADAMTSL3, ALDH1L1, C5orf15,
SLC25A10, EFEMP1, DDO, KCNG4, CLCN7, NRIP2, SNX32, PSMC2, LSAMP, GFER, TMCO5A, RAD50, FZD6, ZBTB12, TLCD3B, AHNAK, SHE, TUBB1, KCNIP4, PMP22, PHIP, ZIC5, CLUH, STAT3, CCDC97,
NDUFA3, RNF113A, RPRD1B, RASSF4, ABCA12, TDRD1, ZNF444, SERPINF1, P2RX6, BRF2, CDR2L, WNK1, RAB4A, SLC35F4, ZSCAN22, EIF2A, PPP2R5B, BAIAP2L1, SLC7A6, MSI1, RIMOC1, MIER1, GP2, PIK3CA, MSRB3,
AIFM1, TP53BP2, ZNF398, EXOC2, SNX14, STRN3, CDH12, SLC10A3, KCTD8, GXYLT1, PDCD2L, SLC25A45, TBC1D15, PFKM, IGF1R, SERPINB1, VMO1, INAVA, COLEC12, G6PD, FRS3, TSLIG3B, SPATA3, IGFBP7, SLC4A9,
MRPL24, SRPRB, ZKSCAN1, CHRNE, TXLNG
